negative regulation of fibrinolysis
Sus scrofa, Gene Ontology annotations

Any process that stops, prevents, or reduces the frequency, rate or extent of fibrinolysis, an ongoing process that solubilizes fibrin, resulting in the removal of small blood clots.

Identifier: GO:0051918
Synonyms: down regulation of fibrinolysis; down-regulation of fibrinolysis; downregulation of fibrinolysis
Parent terms: is a positive regulation of blood coagulation; is a positive regulation of response to external stimulus; is a negative regulation of biological process; is a regulation of fibrinolysis
Regulates: negatively regulates fibrinolysis
Aspect: biological process
Evidence codes: IBA biological aspect of ancestor; IEA electronic annotation

Genes annotated directly (1):
- HRG (histidine rich glycoprotein): involved in, IBA

Genes annotated directly: involved in, IEA (4):
APOH, SERPINE1, SERPINF2, THBS1
